Organism: Mus musculus
Source: miEAA, miRPathDB GO Molecular function mature

microRNAs (1):
- mmu-miR-16-5p

microRNA set: beta-tubulin binding
